# ethanolamine-phosphate phospho-lyase activity (GO:0050459)

Organism: Homo sapiens
Source: miEAA, GO Annotations indirect mature

microRNAs (1):
hsa-miR-124-3p
